Organism: Homo sapiens
Source: Gene Ontology annotations
Aspect: biological process
Evidence codes: IDA direct assay; IMP mutant phenotype; ISS sequence or structural similarity

Genes annotated directly (4):
- C4BPA (complement component 4 binding protein alpha): involved in, IDA PMID:22333221
- C4BPB (complement component 4 binding protein beta): involved in, IDA PMID:22333221
- SLC22A5 (solute carrier family 22 member 5): involved in, IMP in interaction with taxon 535025 PMID:18005709
- REG3A (regenerating family member 3 alpha): involved in, ISS (part of positive regulation of detection of glucose) PMID:36240758

GO term: response to symbiotic bacterium
Any process that results in a change in state or activity of a cell or an organism (in terms of movement, secretion, enzyme production, gene expression, etc.) as a result of a stimulus from a symbiotic bacterium, a bacterium living in close physical association with another organism.
Identifier: GO:0009609
Synonyms: response to symbiotic bacteria
Parent terms: is a response to symbiont; is a response to bacterium
